microRNA set: GO0014826 vein smooth muscle contraction
Species: Mus musculus
Database: miEAA, miRWalk GO mature

microRNAs (4):
- mmu-miR-181a-5p
- mmu-miR-301b-3p
- mmu-miR-362-5p
- mmu-miR-15a-5p
